GO term: cardiac muscle contraction
Species: Homo sapiens
Database: Gene Ontology annotations
Description: Muscle contraction of cardiac muscle tissue.
Identifier: GO:0060048
Synonyms: heart muscle contraction
Parent terms: is a striated muscle contraction; part of heart contraction
Child terms with annotated genes: cardiac muscle cell contraction (50)
Aspect: biological process
Evidence codes: IBA biological aspect of ancestor; IC inferred by curator; IDA direct assay; IEA electronic annotation; IMP mutant phenotype; ISS sequence or structural similarity; NAS non-traceable author statement; TAS traceable author statement

Genes annotated directly (32):
- ATP1A2 (ATPase Na+/K+ transporting subunit alpha 2): involved in, TAS PMID:23224879
- ATP1B1 (ATPase Na+/K+ transporting subunit beta 1): involved in, ISS; IEA
- CASQ2 (calsequestrin 2): involved in, IMP PMID:16908766
- CSRP3 (cysteine and glycine rich protein 3): involved in, IMP PMID:12507422; IBA; IEA
- DMD (dystrophin): involved in, IMP PMID:19027585
- GRK2 (G protein-coupled receptor kinase 2): involved in, IMP PMID:15051637
- KCNE5 (potassium voltage-gated channel subfamily E regulatory subunit 5): involved in, IMP PMID:18313602
- KCNH2 (potassium voltage-gated channel subfamily H member 2): involved in, IMP PMID:21536673
- KCNQ1 (potassium voltage-gated channel subfamily Q member 1): involved in, IMP PMID:8528244; IEA
- MYBPC3 (myosin binding protein C3): involved in, ISS
- MYH6 (myosin heavy chain 6): involved in, IEA; ISS PMID:9884344
- MYH7 (myosin heavy chain 7): involved in, IMP PMID:7883988; IBA
- MYL2 (myosin light chain 2): involved in, IBA
- MYL3 (myosin light chain 3): involved in, IMP PMID:16675844; IBA; IEA
- MYL4 (myosin light chain 4): involved in, IMP PMID:14985854; IMP PMID:16675844; IBA
- MYLK2 (myosin light chain kinase 2): involved in, IC PMID:16448786
- PIK3CA (phosphatidylinositol-4,5-bisphosphate 3-kinase catalytic subunit alpha): involved in, TAS PMID:19147653
- RYR2 (ryanodine receptor 2): involved in, IMP PMID:10830164
- SCN1B (sodium voltage-gated channel beta subunit 1): involved in, IMP PMID:19808477
- SCN2B (sodium voltage-gated channel beta subunit 2): involved in, IMP PMID:19808477
- SCN3B (sodium voltage-gated channel beta subunit 3): involved in, IMP PMID:20042427; IMP PMID:21051419
- SCN4B (sodium voltage-gated channel beta subunit 4): involved in, IMP PMID:17592081
- SCN5A (sodium voltage-gated channel alpha subunit 5): involved in, IMP PMID:18065446; IMP PMID:21895525; IMP PMID:22529811
- SLC8A1 (solute carrier family 8 member A1): involved in, TAS PMID:23224879
- TCAP (titin-cap): involved in, IMP PMID:12507422; IMP PMID:15582318; NAS PMID:16407954; IBA
- TNNC1 (troponin C1, slow skeletal and cardiac type): involved in, NAS PMID:12840750; IMP PMID:15542288; IDA PMID:25771144; IBA; 1 more
- TNNI1 (troponin I1, slow skeletal type): involved in, IBA
- TNNI2 (troponin I2, fast skeletal type): involved in, IBA
- TNNI3 (troponin I3, cardiac type): involved in, IMP PMID:11735257; NAS PMID:12840750; IBA; IEA
- TNNT2 (troponin T2, cardiac type): involved in, NAS PMID:12840750; IDA PMID:25771144; IBA
- TPM1 (tropomyosin 1): involved in, IMP PMID:11136687; IBA
- TTN (titin): involved in, IMP PMID:11846417; NAS PMID:16407954

Complexes and other annotated entities (2):
- Titin-Telethonin complex: involved in, NAS PMID:16407954
- Cardiac Troponin complex: involved in, NAS PMID:12840750

Further genes annotated to more specific terms (39):
- GPD1L (glycerol-3-phosphate dehydrogenase 1 like)
- SCN3A (sodium voltage-gated channel alpha subunit 3)
- NEDD4L (NEDD4 like E3 ubiquitin protein ligase)
- KCNE1 (potassium voltage-gated channel subfamily E regulatory subunit 1)
- SCN2A (sodium voltage-gated channel alpha subunit 2)
- SCN7A (sodium voltage-gated channel alpha subunit 7)
- SCN4A (sodium voltage-gated channel alpha subunit 4)
- SCN1A (sodium voltage-gated channel alpha subunit 1)
- FGF12 (fibroblast growth factor 12)
- CACNA1C (calcium voltage-gated channel subunit alpha1 C)
- SCN8A (sodium voltage-gated channel alpha subunit 8)
- KCNN2 (potassium calcium-activated channel subfamily N member 2)
- CAMK2D (calcium/calmodulin dependent protein kinase II delta)
- DLG1 (discs large MAGUK scaffold protein 1)
- CACNA1D (calcium voltage-gated channel subunit alpha1 D)
- GJC1 (gap junction protein gamma 1)
- PKP2 (plakophilin 2)
- KCNE2 (potassium voltage-gated channel subfamily E regulatory subunit 2)
- CACNB2 (calcium voltage-gated channel auxiliary subunit beta 2)
- GJA1 (gap junction protein alpha 1)
- ANK2 (ankyrin 2)
- KCNA5 (potassium voltage-gated channel subfamily A member 5)
- CACNA1G (calcium voltage-gated channel subunit alpha1 G)
- KCNJ5 (potassium inwardly rectifying channel subfamily J member 5)
- SCN11A (sodium voltage-gated channel alpha subunit 11)
- CACNA2D1 (calcium voltage-gated channel auxiliary subunit alpha2delta 1)
- SLC9A1 (solute carrier family 9 member A1)
- KCNJ8 (potassium inwardly rectifying channel subfamily J member 8)
- SCN10A (sodium voltage-gated channel alpha subunit 10)
- KCNJ3 (potassium inwardly rectifying channel subfamily J member 3)
- KCNE3 (potassium voltage-gated channel subfamily E regulatory subunit 3)
- KCNE4 (potassium voltage-gated channel subfamily E regulatory subunit 4)
- KCND3 (potassium voltage-gated channel subfamily D member 3)
- ATP1A1 (ATPase Na+/K+ transporting subunit alpha 1)
- KCNJ2 (potassium inwardly rectifying channel subfamily J member 2)
- GSN (gelsolin)
- SCN9A (sodium voltage-gated channel alpha subunit 9)
- CAV3 (caveolin 3)
- SNTA1 (syntrophin alpha 1)
